cholera
Homo sapiens, Rat Genome Database disease ontology annotations

A primary bacterial infectious disease that is described as an acute, diarrheal illness caused by infection of the intestine with the bacterium Vibrio cholerae, which is characterized by profuse watery diarrhea, vomiting, leg cramps, circulatory collapse and shock.

Identifier: DOID:1498
Synonyms: cholera due to Vibrio cholerae; choleras; cholera - Vibrio cholerae; Vibrio cholerae
Parent terms: is a primary bacterial infectious disease; is a Vibrio Infections
Evidence codes: IEP expression pattern

Genes annotated directly (2):
- DUOX2 (dual oxidase 2): treatment, IEP PMID:29133347
- MIR155 (microRNA 155): IEP PMID:28319200
